Organism: Mus musculus
Source: Enrichr library MGI Mammalian Phenotype Level 4 2024
Set type: genes associated with a phenotype
Resource: http://www.informatics.jax.org/

Genes (9):
Ywhae, Prickle1, Sptbn1, Mif, Gadd45a, Tsg101, Egr1, Crybb2, Atr

Gene list: Decreased Mitotic Index MP:0004759
